# Quinidine Action Pathway

Organism: Rattus norvegicus
Source: SMPDB, Enrichment Map gene sets
Note: members projected from human orthologs

Genes (39):
Abcc8, Abcc9, Adrb1, Atp1a1, Atp1a2, Atp1a3, Atp1a4, Atp1b1, Atp1b2, Atp1b3, Atp2a2, Cacna1c, Cacna1g, Cacna1h, Cacna2d2, Cacnb1, Chrm2, Dlg1, Fxyd2, Hcn4, Kcna5, Kcnd3, Kcne1, Kcne2, Kcnh2,
Kcnj11, Kcnj2, Kcnj3, Kcnj4, Kcnj5, Kcnj8, Kcnk1, Kcnq1, Prkaca, Scn5a, Slc8a1, Snta1, Sntb1, Tpm2

Identifier: SMP0000323
